Organism: Homo sapiens
Source: Enrichr library CCLE Proteomics 2020
Set type: proteins with high abundance in a cell line or tissue by mass spectrometry
Resource: https://portals.broadinstitute.org/ccle

Genes (776):
MECOM, RAB11FIP4, CERS4, SLC41A2, ARFIP2, OPHN1, GPRC5B, ZBTB39, PARD6B, GAB2, LARGE2, B4GALT4, TM2D3, SNAPC4, PASD1, FAAP24, ATXN7, MRPS23, IFFO1, ARID5B, FBXO46, HSPA6, CLIC5, ECH1, SPPL2A,
SMOC2, MMADHC, DDX42, ZNF354A, SSX5, IGSF9, ANXA9, LTF, PLEKHM1, NFIB, HMGCS1, KCTD21, EHMT2, E2F5, LAMA1, RNF20, WNT11, ERAL1, EPHX4, EXTL2, THSD4, CALB1, WDR5, CPT2, TEAD2,
HRAS, PLPP6, SETD5, SUPT4H1, TMCC3, ZSCAN9, INTS4, DSC2, EPS8L1, MRPL13, GON4L, SUGP1, MRPL37, FMR1, PGK2, TWNK, MBOAT1, FRMD5, ERCC6, AMOT, NID2, LENG8, TLE1, GUCY1B1, NPR3,
ATR, DNAJB9, TMPRSS11E, ERGIC3, TMC1, ZNF518A, MANSC1, RMP64, TFDP2, WT1, C1orf174, CLSTN3, DCHS1, SETD1B, RDH13, SMARCA1, RAB25, ANGEL2, ZNF512B, KCTD1, XIRP1, TFAP2C, ANO2, PGBD3, GDA,
ZBTB34, INTS14, MYH4, PPL, VSIG10L, SLC12A5, LRP2, FAHD1, DHRSX, EHMT1, C2, CDYL, ZNF738, GNB1, CTSO, TIMM17A, SYT7, GFM1, RNMT, SUPT7L, CFAP45, ABLIM2, TCHH, LRATD2, SLC38A7,
BCAM, PLD3, RSF1, SLC35A5, PARP9, BAIAP2, CSNK1G1, MDK, MBOAT7, CDK11B, EVPL, HMGN3, MRPL24, BRDT, TADA1, SUPT3H, ZNF324, JDP2, THOC1, FAM171A2, MED13, TFAP2B, CCDC175, PPP1R15A, CLDN6,
GOLGA5, PLEKHA7, VDAC2, RNF19A, ZNF436, SPTLC3, THBS3, TCTN2, NUDT16, MAMDC2, ARL13B, SYNJ2BP, CNIH1, MCCC1, FST, LRFN1, SLPI, RAB3D, BBX, TMEM223, NTHL1, XYLT2, ARRDC3, ROMO1, HBP1,
GMEB2, PRKCI, CRPPA, TIMM23, MED15, ADAMTS15, KDM5C, HID1, ZNF609, CCDC14, MRFAP1, LAMTOR1, BSPRY, ZNF331, KDM6B, EPN2, TGFB3, RBM12B, AP1M2, PTPRB, PRDM11, RASEF, TASP1, RAB43, TMC4,
GK5, RAB7A, P2RY2, LSM11, PKP2, C10orf88, USP54, PIAS1, MSI1, ALG8, SP2, RREB1, SLC4A11, DCAF5, DNAJC11, THAP4, SPANXC, B3GALT6, ZNF337, NCOA2, BCL9, ZBED5, HEG1, SLC35B3, JSRP1,
PLXNB1, PEX11G, DSG2, MED29, PARS2, ZNF148, C22orf39, EMC6, SYNPO2, PEX14, ARRDC1, RASSF1, LZTS2, SCARA3, LAMA5, NHSL3, NABP1, SPEG, TIMMDC1, ADGRV1, RGL3, TMCC1, SARS2, ASXL2, SCEL,
NELFA, COA5, DHRS1, REST, DPM1, PPP1CB, INTS13, DAB2IP, ZNF561, ZNF710, MIDEAS, NIPSNAP1, CXADR, PRPF31, ACSS3, PPDPF, NAALAD2, POGLUT1, OGDHL, CAPN6, PTP4A3, SLC48A1, PRDM1, AFAP1, ACAD11,
TMTC2, RAB6B, PALM, PRPF40B, PKN3, DNTTIP1, TRHDE, CEP162, GTF2E1, WDR83, BAIAP2L1, PIGX, EYA1, COQ6, PPP1R13B, CA2, ATXN7L3, MORF4L2, TPRN, MED27, RAB36, NFYC, DLST, ZNF76, DTX3L,
TSHZ2, BMP7, TXNRD2, MRPS18B, MRPS6, IGFN1, LRIG1, AKAP6, MRPL38, SYNE2, KAT6B, CEND1, TM7SF3, LMLN, CLEC3B, CTSF, TP53, MISP, ESRP1, SORCS2, ARHGEF17, DCDC1, PAPLN, TMEM267, ATRX,
DNAJC16, ENDOG, ZDHHC4, CDC50B, ANKEF1, CTNNA1, TAF5L, RERE, CGN, LAMTOR2, METTL14, PAK1, PALS1, SHROOM3, ZHX2, UPK3B, TRMT10C, SPTA1, SFPQ, MRPL14, C16orf54, SCAF4, EPHA1, TRIL, EFNA5,
PGS1, ZBTB47, PRR14L, CHD6, NDUFB5, ZNF462, RASIP1, SOX13, PAF1, PPP1R15B, VTCN1, SEMA4D, CTBP2, DTNA, FHIP1A, SUSD2, IRF2BPL, PAK4, IFT57, ID1, CTNNB1, HGS, PLEKHB1, TRIM44, TLCD1,
ALDH6A1, DNAJC19, SAMD4B, MRPL58, POLG2, AGTRAP, SOX5, MCOLN3, CCDC120, LRP6, SPON1, ESPN, VWA1, CCDC6, SGSM3, ESRP2, CIB1, TSEN54, MRPL44, SLF1, HMGCR, COL23A1, KDM4D, TDRKH, SCNN1A,
CCDC85C, PCDH19, IKZF2, COL6A6, ACOT8, PCNX3, MRPL17, MRPL23, EIF2AK3, WHR1, IFT20, SSX2, ILDR2, GATAD1, AMER1, PODXL2, SDF2, CBR4, SMPDL3B, TIMM50, TCTN3, CMTM7, KCTD13, RHBDF2, MMP15,
GNB3, TTC17, DNMT3A, RECQL5, ARFRP1, CCDC71, FDFT1, LSG1, TFPT, CLMN, TMEM67, SLC25A46, RBBP8NL, GXYLT1, TSLIG3B, CSTF1, STEAP2, FBN2, AMOTL2, SPPL3, CRIP2, GRHL2, CCAR2, BPNT2, ABLIM1,
TRAK1, LGR4, EMSY, CABLES2, INTS9, ENKD1, SLC2A6, CDK11A, MLF1, GBA2, CTNNA2, OTX1, AGRN, ZNF808, WDR48, KDM5D, SPTBN2, MELK, SUPT20H, NAB1, PPA2, CD47, TMEM11, MARVELD3, STRADA,
PPP1R16A, WAPL, RHBDD3, MUC16, SLC9A8, PLA2G12A, ANKRD40, MYADM, HSPBAP1, DCDC2, FAT2, STRA13, LSR, KIAA1549L, MRPS34, CGA, NPR1, SNAPC3, RBM6, DNMT3B, DDX5, PRMT2, SARDH, NDUFA3, ECI1,
CACUL1, AIF1L, SLC34A2, SPOCK2, RAB19, SELENOI, NUDT6, PLTP, MIX23, BOC, CYP4X1, SPINT2, HES1, CHCHD6, PBXIP1, ZNF239, STON1, SUPT5H, AP4B1, CYB561, PEMT, GOLGB1, BRD2, DLG1, B3GALNT1,
ENTPD8, QSER1, MUC20, COIL, EMC10, ZRANB3, RBM5, CELSR2, PLA2G12B, PITPNM3, PERP, SYNGR3, YES1, ELMOD2, MTG1, PPM1D, AFP, LRRC32, RAB39B, C19orf47, RAB11FIP3, SLC20A2, YLPM1, TRIM41, ENAH,
COMTD1, NR2F6, SERPINH1, RIOX2, DNAJB11, ZBTB9, PRDM2, EPHA8, TM7SF2, SIPA1L1, SDR39U1, ATP5PO, LRPAP1, NF2, DIABLO, NOL4L, ZAP70, TOMM70, COX17, RAD21, APOOL, PLEKHG2, PCSK1N, LIPT2, ZNF507,
LAMTOR3, CLDN3, STRBP, ZNF827, MPDZ, CGB2, RNASE2, KIF24, RTN3, SLC5A3, ANK3, ECHS1, ANKRD26, PRSS12, CTTNBP2, UPK3BL1, PKP3, GLDC, CRISPLD2, ADGRL2, CTSB, ST6GALNAC1, PRSS2, MFN1, ZNF624,
AKT2, ZNF812P, OCIAD1, BEND3, INTS12, DDX1, PEAK1, AIFM1, ZBTB33, TSEN34, PTGES2, INIP, CDNF, MATR3, CDKN1C, RESF1, CHCHD7, FER1L5, BCORL1, TET2, ANKRD35, MEFV, FAM162A, ZBTB48, MTFR1,
CDKN2AIP, LAD1, SPEN, TEAD3, DLG3, YME1L1, COL26A1, KDM5A, ST14, TEN1, SEMA4F, ADAM10, MYO10, GTF2H1, KCNK6, EOMES, ENTPD2, SCAP, AGMAT, HOXC4, SIPA1L3, SCD5, NMNAT1, EPN3, PSEN1,
GPR107, XK, MED6, LCOR, PRRX2, DNAL4, SOX6, CDS1, MRPS22, ZNF587, MFN2, ATP23, ZNF419, CP, AFDN, VNN1, GAL3ST2, PAX8, ZBTB43, ATRIP, ARNT, ZMYM6, TOPBP1, FYCO1, NR1D1,
RNFT2, INO80B, IL13RA1, RCOR3, MBTD1, CHDH, BNC2, ZDHHC13, CDSN, ABCD4, ODR4, KIAA1671, NDUFB10, TMEM132A, EFNB2, FGD4, PARL, SFXN2, ZBTB5, HSD17B8, MANBA, WDHD1, ITGB8, DESI2, HDAC2,
GOLGA7, KLHL14, ADCK5, WFDC2, BMAL1, ZNF667, MRPS16, ARFIP1, IDUA, PHF12, COX15, LENG9, PARD3B, BAG5, TARDBP, CYB5D2, PLCD3, SENP2, UPK1B, ANK2, RNF13, MSLN, SLC49A4, CELSR1, ARHGEF37,
RAB44, WDR20, NDST1, ADGRG1, C7, ZNF219, CDH6, SGMS2, TIAL1, LZTS3, MIDN, NONO, IL17RC, CAPN5, CRB2, EYA4, SLC60A2, CARD9, BAD, THOC7, PTGIS, HNRNPM, RBL2, LYPD1, LSS,
LIMK2, B4GALT5, NPC2, ADNP, RTCB, MARCHF5, ZNF317, CCNT1, RAB11FIP2, MEX3A, SMIM12, NDUFAF5, CFAP100, PLK2, CLIC6, TMEM51, C6orf132, GOLGA8Q, CENPP, ZFPM2, GATD3, SUMO1, PTRH2, CALHM5, NECTIN3,
GAS1

Gene list: NIHOVCAR3 OVARY TenPx33
